ZNF319 (zinc finger protein 319)
Homo sapiens, ChEA3 tissue library, lung

Content: genes co-expressed with the factor in samples of this tissue

Co-expressed genes (300):
USB1, HPS6, LRFN3, EEIG1, CHTF8, ADGRG1, TMEM250, CLPTM1, LRP10, ZNF777, XKR8, TSSK5P, MAF1, SLC35A4, RBCK1, SLC52A2, P4HB, INTS5, NUDT18, PSKH1, POLRMT, TSPAN17, ZC3H3, SLC3A2, ABHD12,
SQSTM1, SLC16A13, CCDC97, SEPHS2, SYVN1, AP2B1, SHISA5, PCED1B, LASP1, UBE2Z, GSK3A, PRAG1, SLC1A5, SURF4, MUL1, CCDC102A, DDOST, RAB35, SLC38A10, TRABD, SLC75A1, FLOT2, SCAF1, ANKRD52, VPS16,
DDX54, RBM10, PLPP6, MOGS, GJD3, TMEM214, PPP4C, SMYD5, ADAT3, AXIN1, RNF187, CSK, PTPN9, KLC2, ASB7, ALG12, CNN2P4, NIPA2, HGH1, SEC24C, TMEM203, F8A1, SCYL1, PCBP1, SLC33A2,
PACS1, INTS14, MINPP1, IKBKE, LMAN2, ESRRA, BBC3, AEN, SLC61A1, COASY, TNFRSF1A, MAP2K5, MRPL10, PREB, MAFG, SIGMAR1, NHERF1, TKT, NUP62, RSAD1, ELK1, SH3KBP1, MEN1, AGAP2, GANAB,
RAB5C, SLC38A1, UCN, PPP6R1, AP2A1, SMG8, CDIPT, IQSEC2, TNFRSF10B, FPGS, CHMP1A, RNF167, CNN2P1, GLI1, SHKBP1, SCAP, G6PD, ESYT1, PUF60, CORO1A, SLC35F6, PPIB, GPKOW, SLC35A2, SYNGR3,
SMAD3, GPI, TRAF7, SPATA2L, CYFIP2, ENTPD6, PPP2R1A, GIT1, HKDC1, ZNF646, MYG1, SLC4A2, AMIGO2, PTPA, RPUSD1, PGD, SDF4, CTDP1, RNPEPL1, RP1-130H16.18, RTL6, RP11-343C2.11, CTDNEP1, SUPT5H, MAP2K1,
PDIA4, ZNF213, MBTPS2, RBM42, ARL2BP, SLC25A1, SRXN1, DUSP4, PDIA6, PARP16, GZMH, UBE2O, MSC, TRIM65, URM1, TMEM129, TRIM16, RELA, FZD2, LONP1, TEX261, TYSND1, SACK1G, B3GAT3, CHMP7,
TOR4A, ATXN7L3, RRS1, TMUB1, AARS1, SLC27A4, RPL9P29, IARS2, ZNF598, MEGF8, PTPRCAP, OSGIN1, PPM1G, RTN4R, ISOC2, UNC45A, METTL13, RNPEP, SLC7A5, UBE2D2, PVRIG, UBE2G1, PSAT1, CENPB, WDCP,
OR1F1, GFER, ZDHHC5, ZNF865, PCNX3, TRAV21, ARHGDIA, LDAH, ARL4C, KRT86, GLI4, TEX264, PREP, PFN1, RAVER1, EEFSEC, COTL1, ATRN, ELOVL1, SCRIB, TRAF2, TMEM185B, GHDC, UBA1, NR0B1,
MRTFA, AIFM2, PIGS, RIC8A, HTR1D, RUSC2, GRWD1, RASGEF1A, LDOC1, VPS18, GNPDA1, RGS14, TRERF1, TMEM115, APMAP, LIME1, TRAV8-6, CCT7, NRBP1, RGS19, GPR25, RRAGA, PYCR1, APEH, BIN1,
GPS1, CD2BP2, RDH14, RNF4, CD99L2, WDR88, ARSL, RP11-435I10.3, SLC35F3, LCK, RUSF1, KDELR1, EDC3, PLBD2, FAM131C, ACTN4, DCTD, NOMO1, NKG7, FMC1-LUC7L2, GTPBP6, GZMM, PFKP, MLF2, MAP2K6,
DOLK, GPAA1, TRAC, CMTM3, TBL3, FCMR, TPRA1, GCNT3, MARK2, S1PR4, PLP2, ZXDB, FCRL6, CDK16, CXCR3, TCEA1, CD8A, ATXN2L, MAP3K10, GOT2, CD3E, ME1, NR2F6, RP11-402J7.2, HCN2
